# synaptic transmission, glutamatergic

Organism: Mus musculus
Source: Gene Ontology annotations
Aspect: biological process
Evidence codes: IBA biological aspect of ancestor; IEA electronic annotation; IGI genetic interaction; IMP mutant phenotype; ISO sequence orthology; TAS traceable author statement

The vesicular release of glutamate from a presynapse, across a chemical synapse, the subsequent activation of glutamate receptors at the postsynapse of a target cell (neuron, muscle, or secretory cell) and the effects of this activation on the postsynaptic membrane potential and ionic composition of the postsynaptic cytosol. This process encompasses both spontaneous and evoked release of neurotransmitter and all parts of synaptic vesicle exocytosis. Evoked transmission starts with the arrival of an action potential at the presynapse.

Genes annotated directly (37):
- Abtb3 (ankyrin repeat and BTB domain containing 3): acts upstream of or within, IMP PMID:37261953
- Adora2a (adenosine A2a receptor): involved in, ISO; IEA
- Adrb2 (adrenergic receptor, beta 2): involved in, ISO
- Als2 (alsin Rho guanine nucleotide exchange factor): acts upstream of or within, IMP (occurs in cortical layer III) PMID:17093100
- Aph1b (aph1 homolog B, gamma secretase subunit): acts upstream of or within, IGI with Aph1c (occurs in brain) PMID:18626010
- Aph1c (aph1 homolog C, gamma secretase subunit): acts upstream of or within, IGI with Aph1b (occurs in brain) PMID:18626010
- Cacna1a (calcium channel, voltage-dependent, P/Q type, alpha 1A subunit): acts upstream of or within, IMP (occurs in thalamus) PMID:10322048; IMP (occurs in cerebellum) PMID:14973254
- Cacnb4 (calcium channel, voltage-dependent, beta 4 subunit): acts upstream of or within, IMP (occurs in thalamus) PMID:10322048 | involved in, IBA
- Cdh8 (cadherin 8): acts upstream of or within, IMP (occurs in substantia gelatinosa) PMID:17392463
- Cdk5 (cyclin dependent kinase 5): acts upstream of or within, IMP PMID:14769920
- Clcn3 (chloride channel, voltage-sensitive 3): acts upstream of or within, IMP (occurs in pyramidal neuron; occurs in hippocampus) PMID:11182090
- Clstn3 (calsyntenin 3): acts upstream of or within, IMP (occurs in CA1 pyramidal cell layer) PMID:24094106
- Cnih2 (cornichon family AMPA receptor auxiliary protein 2): acts upstream of or within, ISO | involved in, IBA
- Cnih3 (cornichon family AMPA receptor auxiliary protein 3): acts upstream of or within, ISO | involved in, IBA
- Dcdc2a (doublecortin domain containing 2a): acts upstream of or within, IMP (occurs in pyramidal neuron; occurs in neocortex) PMID:24094509; IMP (occurs in cortical layer IV) PMID:26250775
- Dscam (DS cell adhesion molecule): acts upstream of or within, IMP PMID:34848499
- Ext1 (exostosin glycosyltransferase 1): acts upstream of or within, IMP PMID:22411800
- Grid2 (glutamate receptor, ionotropic, delta 2): acts upstream of or within, IMP (occurs in cerebellum Purkinje cell layer) PMID:7766857 | involved in, IBA
- Grik1 (glutamate receptor, ionotropic, kainate 1): acts upstream of or within, IMP (occurs in hippocampus CA3) PMID:15509753; IGI with Grik2 (occurs in cingulate cortex) PMID:15928066; IMP (occurs in cingulate cortex) PMID:15928066 | involved in, IBA
- Grik2 (glutamate receptor, ionotropic, kainate 2 (beta 2)): acts upstream of or within, IMP (occurs in hippocampus CA3) PMID:15509753; IMP (occurs in hippocampus CA3) PMID:9580260 | involved in, IBA
- Grik5 (glutamate receptor, ionotropic, kainate 5 (gamma 2)): acts upstream of or within, IMP (occurs in hippocampus CA3) PMID:12533602 | involved in, IBA
- Grin1 (glutamate receptor, ionotropic, NMDA1 (zeta 1)): acts upstream of or within, IMP (occurs in barrel cortex) PMID:10963597; IMP (occurs in trigeminal nucleus) PMID:8313466
- Grin2d (glutamate receptor, ionotropic, NMDA2D (epsilon 4)): involved in, IBA; ISO; IEA
- Grm3 (glutamate receptor, metabotropic 3): involved in, TAS PMID:11591452
- Grm8 (glutamate receptor, metabotropic 8): involved in, TAS PMID:16045496; ISO
- Napa (N-ethylmaleimide sensitive fusion protein attachment protein alpha): acts upstream of or within, IGI with Napb (occurs in hippocampus) PMID:21040848 | involved in, IBA
- Napb (N-ethylmaleimide sensitive fusion protein attachment protein beta): acts upstream of or within, IGI with Napa (occurs in hippocampus) PMID:21040848 | involved in, IBA
- Nr3c1 (nuclear receptor subfamily 3, group C, member 1): involved in, IMP PMID:29890290
- P2rx1 (purinergic receptor P2X, ligand-gated ion channel, 1): involved in, ISO; IEA
- Plat (plasminogen activator, tissue): involved in, ISO
- Prkn (parkin RBR E3 ubiquitin protein ligase): acts upstream of or within, IMP (occurs in hippocampus) PMID:12915482
- Shc3 (src homology 2 domain-containing transforming protein C3): acts upstream of or within, IMP (occurs in hippocampus CA1) PMID:15716419
- Slc17a7 (solute carrier family 17 (sodium-dependent inorganic phosphate cotransporter), member 7): acts upstream of or within, IMP (occurs in cerebellum) PMID:15118123; IMP (occurs in hippocampus CA1) PMID:15118123 | involved in, IBA
- Unc13a (unc-13 homolog A): acts upstream of or within, IGI with Unc13b PMID:11792326; IMP PMID:11832228 | involved in, IBA; IEA
- Unc13b (unc-13 homolog B): acts upstream of or within, IGI with Unc13a (occurs in hippocampus) PMID:11792326; IMP PMID:11832228 | involved in, IBA; IEA
- Vps54 (VPS54 GARP complex subunit): involved in, IMP PMID:29890290
- Zzef1 (zinc finger, ZZ-type with EF hand domain 1): acts upstream of or within, IMP (occurs in hippocampus CA1) PMID:25709106

Genes annotated directly: involved in, IBA (15):
- Gria1 (glutamate receptor, ionotropic, AMPA1 (alpha 1))
- Gria2 (glutamate receptor, ionotropic, AMPA2 (alpha 2))
- Gria3 (glutamate receptor, ionotropic, AMPA3 (alpha 3))
- Gria4 (glutamate receptor, ionotropic, AMPA4 (alpha 4))
- Grid1 (glutamate receptor, ionotropic, delta 1)
- Grik3 (glutamate receptor, ionotropic, kainate 3)
- Grik4 (glutamate receptor, ionotropic, kainate 4)
- Grin2a (glutamate receptor, ionotropic, NMDA2A (epsilon 1))
- Grin2b (glutamate receptor, ionotropic, NMDA2B (epsilon 2))
- Grin2c (glutamate receptor, ionotropic, NMDA2C (epsilon 3))
- Grin3a (glutamate receptor ionotropic, NMDA3A)
- Grin3b (glutamate receptor, ionotropic, NMDA3B)
- Slc17a6 (solute carrier family 17 (sodium-dependent inorganic phosphate cotransporter), member 6)
- Slc17a8 (solute carrier family 17 (sodium-dependent inorganic phosphate cotransporter), member 8)
- Unc13c (unc-13 homolog C)

Further genes annotated to more specific terms (4):
- Abcc8 (ATP-binding cassette, sub-family C member 8)
- Pak1 (p21 (RAC1) activated kinase 1)
- Nf1 (neurofibromin 1)
- Kcnj8 (potassium inwardly-rectifying channel, subfamily J, member 8)

Identifier: GO:0035249
Synonyms: glutamatergic synaptic transmission
Parent terms: is a chemical synaptic transmission
Child terms with annotated genes: glutamate secretion, neurotransmission (4)
